Cell type: Foxp3+ regulatory T cell, Bile duct, Cholangiocarcinoma
Species: Homo sapiens
Database: CellMarker 2.0
Papers: PNOC Expressed by B Cells in Cholangiocarcinoma Was Survival Related and LAIR2 Could Be a T Cell Exhaustion Biomarker in Tumor Microenvironment: Characterization of Immune Microenvironment Combining Single-Cell and Bulk Sequencing Technology. Frontiers in immunology 2021 (PMID 33841428)
Tissue: Bile duct
Condition: Cholangiocarcinoma

Marker genes (16):
- CD3D (CD3 delta subunit of T-cell receptor complex): experiment (PMID 33841428)
- CD4 (CD4 molecule): experiment (PMID 33841428)
- CD40LG (CD40 ligand): experiment (PMID 33841428)
- CD69 (CD69 molecule): experiment (PMID 33841428)
- CTLA4 (cytotoxic T-lymphocyte associated protein 4): experiment (PMID 33841428)
- FOXP3 (forkhead box P3): experiment (PMID 33841428)
- GZMA (granzyme A): experiment (PMID 33841428)
- GZMH (granzyme H): experiment (PMID 33841428)
- GZMK (granzyme K): experiment (PMID 33841428)
- IFNG (interferon gamma): experiment (PMID 33841428)
- IL2RA (interleukin 2 receptor subunit alpha): experiment (PMID 33841428)
- IL8R: experiment (PMID 33841428)
- LAIR2 (leukocyte associated immunoglobulin like receptor 2): experiment (PMID 33841428)
- PRF2: experiment (PMID 33841428)
- TIGIT (T cell immunoreceptor with Ig and ITIM domains): experiment (PMID 33841428)
- TNFRSF18 (TNF receptor superfamily member 18): experiment (PMID 33841428)
